# HB33 (AT1G75240) (part 3 of 5)

Organism: Arabidopsis thaliana
Source: AGRIS AtRegNet

DAP-seq targets, PMID 27203113, continued:
AT2G11670, AT1G20823, AT4G12290, AT4G05510, AT3G06340, MPK14, AT5G27710, ATPI4K ALPHA, LSM3B, CVL1, AT1G35614, AT1G60095, AT5G47950, AT1G52060, AT4G08110, PP2-A4, AT1G68490, AT1G75190, KNU, PPC3, AT4G39170, RPL3B, AT2G25500, PHOS34, CRK25,
AT3G59480, AT1G76170, WRKY48, BG3, AT4G05497, ROD1, AT1G14210, AT2G12935, SAD1, ILP1, AT5G04386, AT1G12020, AT3G20610, AT1G76190, CCR1, AT4G39420, AT5G33715, AT2G13260, AT1G51250, AT5G25200, AT2G26920, AT2G10590, AT4G03370, AT2G05780, AT1G35535,
AT1G67430, SDH8, AT2G03100, MYB104, AT5G38350, AT2G02440, GRF4, AT3G23870, SGR5, AT1G46552, EXPA12, NAC101, DNMT2, AT1G77580, AT5G17080, AT4G08340, IAA31, BRH1, AT4G04393, AT5G56061, AT1G06360, HWI1, FACT, AT1G10490, AT5G42720,
AT5G64816, FAD3, AT2G14710, AT2G01667, AT1G41870, AT5G29624, FdC1, AT3G13990, NAC074, AT4G18340, AT5G61490, AT5G05250, IAGLU, AT4G09625, AT5G46840, AT5G63690, ISU1, CPC, AT3G19002, AT5G38220, AT4G29680, AT1G13610, AT4G06539, PKS1, ALMT6,
AT3G43120, AT3G06142, KNAT6, AT2G10020, AT4G06619, AT3G60310, AT1G36030, AT5G37540, AT4G16475, AT5G31891, AT5G35420, AT1G26680, AT5G56920, AT3G63090, AT3G66654, AT4G02100, NAC058, AT2G03955, AT3G42190, AT2G36570, ARR4, MIR167a, AT5G47180, AT4G10190, AT2G11190,
FUT12, CLT1, AT2G43880, AT3G61840, AT5G05140, AT1G50670, RHS13, PS2, AT3G30390, AT1G50970, RALFL24, AT1G58122, AT2G31730, AT1G74120, A/N-InvD, AT2G22145, CRF3, AT3G48760, AGO4, RNS1, AT4G06528, AT2G24560, AT4G37380, GSL04, DREB2B,
AT3G44115, AT5G33251, ERF15, AT4G23520, AT1G56060, AT1G53100, SEC10, AT4G00342, AT4G34975, AT5G63087, AT2G19300, AT3G06130, CLE8, MYB108, TCH2, CDG1, AT5G27870, AT5G28605, AT2G43871, AT1G36280, AT4G01410, AT3G17675, AT4G06579, FTIP1, AT4G22785,
AT4G17440, AT1G05950, AT4G06552, AT5G28253, AT3G03980, AT1G66260, AT4G13263, AT5G62627, AT2G30020, AT4G26310, TMT1, AT3G27416, CLE27, AT2G15960, PAP8, AT3G22010, AT4G25030, RR23, AT5G20670, AT5G12100, AT5G32630, CLV1, AT2G24880, AT3G42316, LST8-1,
AT5G18210, AT1G42610, MAF1, AT5G37875, AT1G47790, AT5G57130, AT3G25640, AT4G02140, AT2G05760, AT1G80850, AT3G42350, AAP1, CLE16, AT5G43020, AT1G56553, AT1G26270, AT1G25275, SDG16, AT2G22420, AT1G21730, AT1G47655, AT5G12880, ERF2, AT4G38410, AT2G17540,
AT1G08890, scpl44, MEE62, CLE22, AT5G50345, CBL3, AT1G53610, AT5G67620, RGXT1, TUB8, AT1G31300, ABCG32, TRM14, AT1G61900, AT3G22810, AT5G17130, ARF17, UGT84B2, RVE1, EDR2, AT1G12620, AT3G43521, RbcX1, AT1G11700, AT1G12510,
AT1G64450, AT3G18560, AT1G33250, AT2G22460, AT2G09880, AT1G15560, AT2G10120, AT2G05320, PIL6, AT5G25754, OBP1, NRT1.1, NPGR2, TSF, MIR172d, MEE13, AT5G48560, HB21, AT3G15115, IDL3, ASP5, AT4G08800, AT2G04820, PCN, AT5G03850,
AT4G06635, SESA3, AT5G41460, ATSYTF, AT2G06960, AT1G51300, AT2G28220, AT3G51440, PUB8, AT1G14225, AL5, AT2G35310, AT2G23690, AT2G10430, AT2G36680, AT3G25150, RCI3, CLE4, AT2G34350, AT3G53965, AT4G11170, AT2G20100, AT1G28630, AT2G24350, AT1G07705,
AT3G49980, AT5G03620, AT5G46010, AT5G40450, SK21, SC35, ENODL10, AT3G60420, AT1G22980, emb1138, FMO GS-OX5, AT1G54380, CORI3, AT3G22270, GATA29, PAB3, AT4G27360, AT4G10410, AT4G29640, AT5G07870, OZF2, AT1G25550, AT3G05160, AT4G00070, AT1G64250,
GMI1, AT3G32475, NPC6, AT1G61050, LBD13, NPR1, MYB84, MYB26, WSIP2, AT3G42240, IPS1, AT5G15690, AT1G05380, AT5G65480, AT4G06701, AT1G29270, AT4G03580, MAKR3, AT3G32387, AT2G15555, PP2C52, AT2G03130, AT4G31230, AT2G31210, AT5G64735,
AT3G43128, AT1G56610, AXL, AT5G40020, AT3G01940, AT5G06480, AT5G33270, AT2G03291, TIC55-II, AT5G22400, ENT7, PMT5, AT5G15080, AT5G02570, TOPP9, SADHU8-1, MAPKKK15, AT5G17250, HDG11, AT5G46140, AT1G29060, NFU2, AT1G30470, AT1G49700, AT3G44713,
AT3G26730, AT3G28321, AT2G28090, RKD2, AT1G47395, GLR2.7, AT3G46490, UBP19, AT5G58520, ATI1, AT1G56100, MEE38, AT1G67105, AT4G34360, AT3G49130, OFP13, GGH3, POR C, AT1G03890, AT5G51340, OCT4, GATA26, AT1G48070, AT1G56400, AT4G21363,
AT5G43150, 4CL8, AT5G19210, AT4G12917, AT1G33530, AT5G65170, AT3G44950, AT1G14040, AT5G35460, AT4G07862, AT1G29290, ENT4, G18F, AT1G35735, HOL2, AT4G14390, AT5G09760, CCB3, GH9B1, AT2G14535, AT3G61920, NRPD1A, AT4G32960, AT5G44020, AT1G76590,
AT1G49470, BEN1, XTH26, CYP706A1, RPB5D, AT1G10747, AT2G34010, ROP2, WRKY10, AT5G32678, AT5G62750, ROP1, AT2G37840, PLC1, AT3G60770, AT1G05310, AT4G17765, AT5G38192, RWA1, DUF9, AT2G25370, RCD1, AT5G42950, HMT-1, DAG2,
NET1A, AT1G06710, AT5G11220, AT2G12646, AT2G07635, CAT3, AT2G28200, NAC052, AT3G10040, TOP1ALPHA, AT2G40310, PDK1, FBH3, PR1, AT5G40150, AT5G41870, AT2G15320, AT1G66190, EER5, AT1G77640, PLDALPHA2, AT2G12407, AT1G42520, AT5G51630, AT3G49790,
GA3, SIS3, AT1G14730, AT4G22980, AT4G13580, CBSX5, ASHH3, AT5G23180, AT1G69430, UGT72E3, SNRK2.5, AT4G17483, AT2G33830, AT3G49960, PAP23, AT5G04160, AT1G40085, AT4G38200, AT1G50850, AT3G14220, VIM5, AT4G30060, AT3G58560, EXPA1, AT4G26485,
AT5G38378, AT2G30600, AT3G25600, LBD8, AT2G10975, AT1G76660, AT5G53592, XTH7, PPDK, HKL3, ACT1, AT2G24440, AT5G36270, AT2G36090, AT5G26360, DMP2, AT3G21490, VIN3, AT5G02830, AT1G75900, AT4G10815, NRPB6A, AT5G60650, SNRK2.3, AT5G36937,
AT1G43415, AT5G62510, RBL2, WRKY59, AT4G06568, AT4G10080, NET1C, AT3G03270, AT5G20100, ARFB1C, AT1G30260, AT5G39205, AT2G18720, AT2G16110, AT1G40093, AT3G24480, AT5G22600, AT2G46308, NUP155, AT3G06870, AT4G06646, JKD, AT3G23090, AT3G16940, AT3G42794,
AtPOT1b, AT5G35738, PIL1, AT2G39980, ERF1-1, STP2, IQD25, ABCD1, AT1G23500, AT5G23750, AT5G41180, AT5G08315, AT1G65481, AT1G35180, AT2G01240, AT3G42690, AT2G31345, PYL13, UPL1, AT3G57854, AT4G10655, AT2G17680, AT3G20898, AT2G12340, AT4G21650,
AT3G23750, CYP71B23, AT1G61660, AT5G49210, AT1G04900, AT1G35780, AT3G26934, SCRL14, PIMT2, AT1G64300, AT5G64130, AT3G32032, AT2G39240, AT5G57070, Toc90, NPG1, AT5G35130, AT4G06500, SHOT1, AT1G19190, HB2, AT3G16060, AT2G12083, AT1G04330, AT2G06912,
AT1G30080, AT4G17000, ABCB12, AT5G62420, SRF7, PLIM2c, AT1G68710, ABCG22, AT4G14103, AT2G31990, AT5G32440, AT3G50337, AT2G30032, AT2G42760, EXPB3, RAN1, GIS2, AT1G20132, MIR405d, AT1G10585, MIR173, WRKY58, AT4G29020, AT4G31030, BLOS1,
AT3G17250, AT2G28920, HCF153, AT3G04732, AT3G28850, AT4G36590, BFT, ARR6, AT5G26700, PRT1, ATG8F, EGL3, UMAMIT16-psi, BGLU21, MAP1B, AT4G04296, GSR2, AT5G55060, BGLU28, AT2G35220, AT2G18140, CYP77B1, RSL2, ALDH22A1, LAC7,
AT3G42206, XTH32, XTH24, QUL1, AT1G75180, AT5G26770, AT1G51085, AT5G37070, CYP71B21, AT3G53250, AT2G03510, AT5G43930, MYB119, MAPKKK16, AT5G12350, AT5G61590, PIP1;5, AT5G53740, CYCD1;1, GLTP3, AT5G35046, AT3G60660, AT1G43910, AT2G34670, AT4G30250,
AT4G08056, AT3G16432, CCC1, AT2G04510, AT3G53270, CHR11, AT5G50115, AT5G17280, AT5G06278, GPT2, AT5G44000, AT2G30380, RALFL14, AT1G60410, AT4G23970, AT2G25030, AT3G29252, AT1G60080, AT3G29786, AT2G04230, TSC10B, CAX5, AT3G47480, AT4G13180, AT5G45275,
CHX9, AT2G03650, AT3G50665, AVA-P2, SHP2, PIP2B, AT3G22415, INT2, ARI11, GPAT9, ARA1, AT1G26558, AT5G12940, AT5G23390, EMB2083, PGSIP1, HP6, AT3G13435, WRKY17, ACS7, AT1G49350, AT5G24600, AT1G51910, AT1G67350, DPB2,
AT1G26911, LCR12, AT1G75530, AT3G54830, PUM6, UNE7, AT3G28580, ARF16, AT5G26280, AT1G67590, AT2G46170, AOC3, AT1G25240, KDTA, GH9B15, AT3G05860, AT3G42203, SRF8, AT1G55265, AT1G80325, AT4G27620, AT1G52910, AT2G20050, AT1G60400, AT5G57820,
AT1G07175, AT1G56612, AT5G12220, AT1G60900, AT5G40140, AT3G05810, AT4G02170, AT1G68620, LEC1, SWEETIE, PIP1;4, AT2G46780, AT4G37022, AT3G25880, AT4G14990, AT3G19508, AT2G18690, AT1G69150, AT5G52415, AT1G23205, AT2G09860, AT5G60470, AT3G59845, PAP7, AT3G43420,
SMAP1, WIN1, AT2G20070, AT3G05230, AT3G24790, AGP4, HPT1, PUX4, AT3G28780, AGP10, AT5G61370, AT5G09850, AT2G01818, AT5G42170, PROPEP2, AT1G23050, AT4G15750, AT2G11240, AT1G61750, AT1G51802, AT1G70960, AT4G06660, AT4G14920, AT5G14120, AT5G51580,
AT4G26470, FSD1, AT4G16610, ATG8G, AT3G62280, AT5G49680, GRP9, AT5G44010, AT4G04580, AT1G53265, scpl20, AT4G30975, AT2G06860, PLDGAMMA2, NHL2, MCT1, AT3G02010, GA1, AT5G55210, AT1G22910, AT1G26761, AT4G15430, AT3G29240, MIF1, AT1G35330,
SDH2-2, AT4G27300, WOX11, AT5G19257, AT2G24280, ckl8, AT5G25270, AT4G08267, AT2G22790, HXK3, JAL33, AT3G29572, CSLC5, AT5G41750, AT4G08033, AT3G45920, AT1G36260, AT1G76880, AT3G45180, TSD2, AT3G08820, SPO11-2, AT5G35720, PIP5K2, AT3G43715,
AT2G02700, AT3G29170, AT1G18740, ARI4, AT3G61660, VIM3, AT2G24040, AT3G17570, MOT1, AT5G60050, AT2G30220, AT5G67390, PUB12, AS2, AT1G42440, AT2G39210, bZIP4, AT3G29140, NAC041, AT1G20530, AT3G24255, AT3G09975, MAPKKK21, AT3G14380, AT3G02510,
RALFL34, AT4G03740, OBP4, CYP97B3, AT5G27140, XRN2, AT4G04960, AT4G23720, NCED5, CRR4, OFP7, AT2G15950, TPS4, IQD16, RAPTOR2, AT1G10385, ATCTH, AT4G30380, AT2G33550, AT4G31930, AT5G02540, AT2G39960, AT3G45690, AT5G67460, AT3G07150,
AT4G04223, AT5G16800, AT1G23450, AT1G43930, AT2G14220, AT1G29470, AT1G25300, AT3G23310, AT5G43405, AT4G33560, GLN1;4, AT1G34281, PKp3, AT2G10760, AT2G41380, CLA1, TPK2, AT1G64035, AT4G12450, AT2G40745, AT5G35334, EXO70H3, AT5G55350, AT1G49580, AT3G11600,
AT3G31312, AT2G01680, FAO3, AT1G32930, GPX5, PHYC, AT1G68260, MIR842, BEH3, AT2G26240, AT5G36296, AT5G05330, AT3G13900, AT5G37530, AT3G43583, VND7, AT4G07944, AT2G39300, AT5G06700, AT1G56020, DEG4, AT1G62840, AT1G70000, AT3G59710, HIR1,
AT1G66760, BRG2, MYB14, AT5G06770, CDC20.2, AT4G09160, PUCHI, AT5G13225, AT5G14840, AT4G19580, KNAT7, AT5G47550, AT2G21188, NRT2.3, AT5G50050, AT1G27671, AT1G71140, ABCB1, KCS20, GONST4, AT5G49120, AT1G73630, AT1G64710, AT4G22770, CCT2,
LCR4, AT2G41130, AT1G56680, MES10, AT3G24040, BPC3, AT5G40645, AT3G47610, AT1G51330, AT5G42405, AT1G78470, AT1G18410, ZAC, AT5G62280, SAE2, AT1G54520, HERK2, AT4G06480, AT5G13720, AIR1, AT2G38990, AT4G12545, UGT84A4, AT5G28535, AT2G23808,
ROPGEF10, MUG7, AT5G35615, CAX2, KCS16, AT1G21000, AT3G01260, TRM27, AT4G08692, AT3G14800, AT4G10700, AT1G14590, AT1G23220, AT2G32970, AT1G35250, ERL1, AT5G51180, MYB3, AT5G49540, AT1G22040, AT1G29100, AT2G10265, AT1G76380, AT5G52280, AT1G36690,
LQY1, AT2G13335, AT4G31320, AT1G23030, AT1G52960, AT5G12440, AT5G23212, AT5G56520, AT5G26830, AT2G15100, PP2CG1, AT5G38170, MCM5, PUB25, UPL4, ASP3, AT2G38365, FRO2, AT5G26582, AT3G30320, EC1.3, AT1G55260, XEG113, AT2G22821, YAB2,
RALFL20, QWRF8, RCAR3, AT1G62880, AT5G01740, YUC2, AT1G42530, AT1G59535, AT5G53775, AT4G19610, AT1G16635, AT5G35608, ESE2, AT4G16750, AT4G31740, TRN1, AT3G62620, VSR2, AT2G17460, AT4G35165, AT5G46960, AUX1, E1 ALPHA, DER2.2, CYP706A4,
CAM3, AT1G60200, AT2G14070, CLE3, LYK2, TOM20-4, AT5G57340, AT1G62835, AT4G32030, AT1G37113, AT5G57060, AT3G16750, AtIPCS2, AT5G26740, AT1G36580, AT2G13590, eIFiso4G2, AT1G03220, AT1G64530, AtRZ-1b, AT2G25920, SOB5, AT5G43000, AT5G12060, HB28,
AT2G44220, AT4G03470, STE14A, AT1G77855, AT4G27930, PSRP2, AT1G36300, AT4G04105, AT1G02960, LON3, AT5G65166, AT3G19035, AT1G40083, AT1G68680, AT1G30290, AT2G46250, BGLU29, AT1G54280, PSK3, AT3G43050, AT1G32680, AT2G06750, PRMT6, AT2G33006, AT4G28930,
AT4G19095, AT1G44970, EMB2773, SUB1, AT1G52440, APC2, LIL3:1, ATGA2OX3, MBP1, AT3G42970, AT1G31540, AT5G25000, BCP1, AT4G15620, AT1G74010, TLP10, AT1G43845, AT3G18800, AT4G28650, LECRKA4.2, AT3G12775, RTFL14, MKK7, AT3G49305, TCP10,
AT1G61590, AT1G43835, AT5G26720, AT4G36700, AT1G54890, AT4G03292, AT3G52210, AT5G49280, AT2G13310, AT2G28710, RPA70C, CYP94C1, AT2G22940, AT2G10800, CYP78A9, AT1G14600, AT3G62960, AT5G43260, AT2G12160, SDE3, AT1G28080, PGI1, PP2-A7, AT3G42713, AT3G09405,
AT3G48298, PLDALPHA1, TRFL1, CM3, AT2G35430, RLK, AT1G72010, AT2G01480, AT2G07150, AT5G41605, AT1G67150, AT4G37950, AT3G06868, AT3G28980, AT4G39020, AT3G29515, AT3G51130, AT3G11100, AT3G20150, AT5G26090, AT3G43090, AT3G25280, AT1G31175, GATL7, ACR8,
AT3G28918, NRT2.6, AT4G32000, ZAT7, RR10, AT1G62870, AT2G44925, NDPK2, AT5G20760, AT3G45525, AT3G31365, DOF4.7, CPA, NIMIN1, AT1G66430, BCCP2, AT3G29152, SWEET8, BZR1, AT3G58180, AT2G28625, AT1G45231, AT5G22450, AT1G75880, ASG4,
AT5G36200, AT5G29028, AT1G33190, AT1G35570, AT5G26146, AT3G63233, AT5G34560, AL7, AT5G67340, U2.6, VHA-A1, AT1G20795, WRKY43, AT1G21060, RABH1d, AT5G44350, MAG2, ASPG1, AT2G31945, AT4G08872, AT5G50110, KAN, AT1G07450, NGA3, LBD37,
AGP21, AT1G69030, AT1G72210, AT1G42852, RCI2B, AT5G47390, BAT5, AT3G43835, TIFY8, AT2G15740, AT2G05190, AT4G02090, AT4G17585, AT4G11945, RHD1, ABCC12, AT3G25290, AT1G53635, MDAR4, SWEET6, AT4G05918, AT5G38705, AT4G01575, AT5G33220, LCV1,
AT1G60180, AT2G26200, CSTF77, IDD2, AT2G05920, AT5G34795, AT1G59880, AT5G42210, AT1G66690, AT2G10840, AT1G78030, AT5G39245, AGL42, AT2G04620, AT4G13505, AT5G28937, ATM, AT3G43444, EB1C, INT1, AT2G42835, AT3G13590, AT5G45905, AT4G26375, AT2G40802,
AT1G24145, ORC1A, AT4G12930, AT2G24130, PLL3, AT3G04760, AT1G65570, AT5G53030, AT4G02480, AT4G29750, AT1G34400, AT3G16280, IQD1, FLS5, CYP702A1, AT3G24513, AT3G55254, AT3G26800, AT3G32445, CLE12, AT1G79950, AT1G60590, AT5G25560, AT1G37037, AT5G39365,
APX1, AT2G35070, AT5G40250, AT5G17410, PRR5, AT1G18090, AT1G79720, MYB100, AT4G09450, SCA3, AT1G56630, AT1G55830, ORP1D, VDAC2, AT3G26770, AT3G05220, CXIP2, CRK42, AT2G30615, AT2G11970, AT5G07230, TMO6, AT3G62180, LPP4, AT4G21740,
OFP14, AT5G42000, AT5G28500, bHLH093, AT2G13146, CYP71A28, AT1G37933, AGL14, AT3G04190, PAP11, AT4G32950, AT5G17700, IDL5, CYP94D1, mtHsc70-1, AT3G47250, AT1G22470, AT1G68920, STM, AT4G08260, AT3G43540, AT1G04990, AT5G53730, AT3G43970, AT5G26100,
AT5G65920, AT1G08180, SOG1, AT1G80220, MYB39, AT5G10150, ERD5, SAP7, MAP18, AT4G18570, AT5G08510, AT2G13180, AT3G22620, AT4G08598, AT3G44757, MYB10, PAP13, AT4G13860, AT3G27327, AT1G36990, AT5G40190, MUTE, UBQ1, AT5G66970, CDF3,
AT3G19440, WRKY55, GAUT6, HDA15, ALY3, AT5G37170, AT1G70220, AT1G52420, WRKY18, AT2G05160, AT3G28540, AT3G09950, AL6, U49.1, CSLD2, TBL9, AT4G37409, OSM34, AT5G42235, ATERDJ2A, PRA1.B2, XPL1, AT1G59800, AT3G60340, AT3G62725,
AT5G52740, GH9A1, ENODL9, CAM8, AT1G14430, KRP6, BGLU3, SYP32, AT2G13431, U1.5, AT4G34500, GGPS3, IRX15, CIP4.1, AT1G18770, CYCB2;3, AT5G53588, AGO3, AT1G23390, AT2G21420, BNQ3, ZFP3, RPSAb, NRPE3B, XRI1,
PRS, AT1G32190, AT2G41178, AT1G60330, AT5G35510, IQD27, MPK7, AT3G20030, NOI, AT4G27595, SIM, AT3G42410, AT1G03730, EMB93, EPC1, AT1G42620, AT3G18940, MKK5, TRM20, ckl12, AT4G05620, ARF11, AT5G39220, AT4G02920, BBX19,
AT5G42410, GSH2, AT5G28240, AT1G55525, GRI, AT4G23000, CYP707A3, AT3G20820, RTFL3, AT3G48400, PAP15, MIR166b, APG3, AT5G62760, AT5G66260, AT3G05180, AT1G12160, AT2G36835, AT1G48450, AT3G47342, AT5G59100, AT3G49307, AT1G58242, AT1G36880, UGD3,
AT2G19100, AT2G20625, FER1, UPM1, AT3G21040, AT5G35555, AT2G36730, NAC007, AT2G47350, ICL, CYP71A16, TOPP1, AT1G60460, AT1G05770, AT3G59370, MIR396b, MEMB12, AT5G24350, AT4G19160, AT5G05720, SRO3, AT4G38640, AT2G44830, PUM10, AT5G37520,
SK12, AT5G58280, AT5G28040, BHLH101, AT3G53930, NAI2, AT2G11690, AT4G36970, AT1G73480, AT2G07540, AT1G15270, AT5G18065, AT2G16460, RAPTOR1, ZAT, CML11, AT1G29870, ROPGEF12, CYP81D8, NSH3, AT1G51970, SYCO ARATH, BUB3.1, AT5G25530, AT5G36015,
MLO3, IPT2, GDAP1, AT4G21360, CYP72C1, RWA2, AT5G66330, AT4G19940, AT1G36915, AT2G38370, AT1G61795, E13L3, AT5G23830, AT5G13940, PEN1, CalS7, AT1G52330, AT3G22540, AT2G30505, AT5G37790, AT1G39511, AT2G27770, AT3G60935, AT1G32710, AT5G07215,
AT1G80400, AT1G29110, AT4G14746, ADF9, AT2G11870, RDR2, AT4G32460, AT1G76400, ERF-1, AT5G18980, AT1G73440, MYB117, AT1G69130, KNAT1, AT1G50720, AT4G18300, ERF73, PIP1A, AT1G58230, AT2G22070, AT3G59040, NACA5, At17.1, AT1G61840, ACBP4,
AT5G44380, AT1G40076, CDPK9, AT3G15490, AT5G42677, GLY2, AT4G14020, STS, ACT8, AT4G04145, AT4G18970, AT2G25460, ERF12, AT3G32275, AT5G14480, AT4G14000, KAT1, AT3G28956, AT5G39240, AT3G12502, AT5G61110, AT4G16530, HAI2, TPR1, HDG1,
CESA6, AT4G17900, AT1G75360, AT5G27160, EXLB1, AT4G13230, AT4G04635, AT5G43590, AT1G76230, AT1G58602, DL1B, AT5G05450, AT4G34920, AT3G24640, SYP72, DOF2.4, AT2G06810, AT3G03770, TCX2, AT5G06990, AT1G43810, AT4G02485, NUDT4, AT1G63840, AT4G31470,
AT5G46610, emb1273, AT5G47900, AT4G03811, ABCC7, XTH8, AT3G54804, AT3G27350, AT5G26810, AT3G07890, AT1G22330, BEE1, AT3G01513, XCT, KNAT4, SPP, AT5G66310, ABCA5, AT5G45470, AT2G01580, AGL78, AT5G52150, CSN5B, AT3G15470, AT3G44006,
AT5G55900, TBP1, AT1G33130, AT5G36260, AT1G74300, TT5, RALF1, AT4G09070, AT2G34185, NAT7, NRAMP3, ABI5, AT2G05040, AT1G42460, AT4G13615, AT4G03380, EMB1467, AT5G19540, AT5G16680, AT3G28630, AT5G16070, AT1G70820, AT2G45120, STP1, AT5G45500,
LAC16, AT3G51670, AT1G35590, AT5G45350, AT5G55180, AT5G15670, PUP11, LCR49, BRCC36A, RIC5, MYB105, AT1G47670, AT4G36268, AT2G41910, AT5G35207, GLX2-4, AT4G04525, CYP81K2, AT1G44120, TCP11, AT1G73200, AT5G66050, AT2G03900, AT2G37220, CDC48,
AT4G06498, AT4G03728, AT2G11830, AT2G26860, IMPA-1, SLY2, AT2G06190, AT1G30340, ALDH2B7, AT1G47920, AT1G33070, AT4G13490, bZIP3, AT1G42602, TFL2, AT3G06760, PAB8, AT5G43800, AT5G62260, AT3G24670, DRP4C, MYB94, scpl22, AT5G09876, AT1G23000,
AT4G30900, AT3G60090, AT2G04675, AT2G24240, AT5G46720, AT1G45170, AT3G44800, AT5G37080, AT1G31030, PEP, FYPP3, MAKR4, AT2G02290, AT3G17265, AT2G27360, AT4G22120, AT4G20840, AT5G22700, VSR6, CYN, CPK30, AT5G43660, AT1G70010, RR2, AT4G20320,
AT1G29980, PP2-A13, AT3G10180, PIP1B, AT5G28300, AT1G15530, AT4G12510, AT5G28260, LSU1, BGL2, PFD1, GRP14, AT5G23235, AT3G30520, AT1G57830, AT3G03855, AT2G39560, CLE21, MRN1, ARR11, AT4G33150, AT3G43330, AT1G06135, AT5G57670, AT2G07210,
AT4G24050, CYP71B9, AT3G50040, DIN2, AT2G14300, PEX4, AT2G23860, AT1G70782, ERL2, AT4G11410, GAUT14, AT3G13229, AT1G17620, MIR156c, MAP70-4, RIC2, AT1G27213, GH3.1, AT4G18950, AT2G21780, AT4G03940, ILR2, PYL2, DWF1, ALD1,
AT4G08151, VPS11, AT2G27130, SHN3, EXPA4, AT5G41020, AT5G38910, ERF11, UGT84A3, AT1G76920, CYP705A13, AT5G06570, AT4G30400, IMPA-5, XTH29, AT2G05084, PDIL1-5, AT5G50840, HDG8, AT2G17490, AT2G40530, ALATS, FLA7, DI21, MIR847,
AT1G34047, AT2G22060, AT5G44660, AT1G54620, VAR3, AT4G08160, DGAT3, FUT4, sks5, AT5G60966, GSTF10, AT3G48550, AT2G06780, AT4G10320, AT2G41225, AT3G48235, AT2G23060, scpl28, AT5G42640, AT1G79740, AT4G02840, AT1G07190, AT4G20230, MPK9, AT5G48460,
AT5G62770, MYB20, AT5G64980, GH9B10, AT1G22480, AT1G53970, AT1G02460, RR16, SBT4.12, AT5G38090, AT1G68440, AT1G69420, AT4G20200, AT1G74830, XTH20, AT5G38790, MRPL11, AT5G25280, AT2G03937, EXO70H7, AT5G17847, AT4G09790, CYP82C4, AT2G10790, AT4G37570,
VFB2, AT4G34588, AT4G26288, PRP4, CYP702A3, APEM9, AT4G16140, AT5G14880, AT1G52050, LCR35, AT3G30456, AT5G58620, LAC8, MSL3, AT2G45460, AT5G56240, AT1G11120, AT1G47915, AT3G58270, AT2G29000, AT2G39860, AT2G06285, AT5G20810, AT3G28695, AT2G22030,
AT4G07935, AT2G15815, AT1G09575, AT2G31902, AT2G39390, CLE26, AT1G79030, AT3G49950, AT5G28700, AT3G57400, AT3G11930, AT2G27650, AT4G16920, Rap2.6L, AT4G35410, E2F1, PGSIP4, AT5G35960, LUP1, AT5G24230, MIR167d, AT5G63230, AT4G20220, AT1G19410, AT2G17760,
AT1G67050, UNE12, AT3G29660, AT1G24938, AT4G15165, HB40, AT4G26910, AT1G60750, EPF1, AT1G36732, GLCAK, AT4G10290, CAT1, AT3G17920, AT4G04050, SULTR4;1, AT4G16024, AT1G54440, AT1G67900, PLDGAMMA1, AT3G44330, AT5G11660, AT3G61310, AT3G28660, APG8A,
AT5G01200, AT3G44370, APG12B, AT5G36210, AT1G08035, MTN1, AT4G35295, ATPK7, DPA4, LCR37, AT5G59790, RLK4, AT1G77820, AT4G13600, AT1G49290, AT3G24850, AT4G11020, AT2G03110, AT5G07170, AT1G29950, SKS2, MRH6, WRKY41, AT5G32613, AT5G38100,
AT2G18600, AT5G03330, AT2G11270, AT3G27600, SYP71, AT1G35617, PnsL2, AT2G12450, AT1G76980, MENG, AT2G31100, HB-3, AT4G00290, SWN, AT5G26590, RLP46, BLOS2, bZIP23, AT1G52870, AT5G05282, AT2G03240, AT3G42806, AT5G27370, BGLU32, GA3OX4,
ATK4, HA5, AGL79, PGGT-I, HA1, AT1G76510, AT5G60680, AT2G18220, CNGC1, ROPGEF11, VGDH2, MYB5, AT1G23470, AT3G30790, AT3G04020, AT5G62730, AT5G23250, ATG2, AT3G44580, AT1G77310, AT5G28141, AT2G11950, AT3G46360, LPPepsilon2, AT4G09290,
AT3G24420, PAP18, TOPP6, ArRABA1h, WRKY61, CYP77A4, AT1G64470, CYP82C3, AT1G73325, HXK1, AT1G04910, AT3G03570, AT5G59110, MYB70, BBX10, IDH-IV, SS3, MLO14, AT2G15760, AT1G52347, HEC3, AT2G36810, LBD15, AT3G29797, BGLU40,
UMAMIT32, AT1G20691, PPa4, AT4G30240, AT2G02630, AT2G24800, AT5G62650, CYCA2;1, AT4G07970, AT1G07795, AT2G03300, UXS1, AT5G08440, SSL2, ZW9, AT2G23680, AT5G33175, AT1G01500, AT3G28170, AT3G49190, AT5G33370, AT5G55970, AT2G47340, PLP6, PLP9,
ASG2, RABC2A, AT5G65120, SYP52, AT1G29830, TPC1, AT1G38140, IRX14-L, AT1G23150, PRA1.H, AT1G61685, AT5G08200, ACS9, AT3G22421, CWINV5, AT3G30245, BZIP9, AT5G57840, AT4G11385, AT2G18010, AT2G42425, AT5G38500, AT3G62097, AT4G35985, AT3G61770,
MIR165b, AT3G30416, AT1G75620, AT2G30090, AT3G24250, AT1G48745, AT2G19803, AT5G47160, AT3G45935, AT1G75340, UBC31, AT4G18000, AT5G22390, XIC, ESE3, AT3G29785, AT4G24730, KNAT2, EBF2, TT4, AT2G28725, AT5G42280, LNG1, EC1.5, SAP,
PMR6, AT1G31772, AT1G06340, RPF1, AT2G05020, AT5G53070, UPB1, AT4G01280, AT1G44990, AT2G16015, AT4G17080, RHA2A, AT4G17470, AT3G07310, AT5G33000, AT1G29160, AT1G48720, AT2G25735, AT2G24761, AT3G10760, AT5G49870, AT2G44400, AT3G01960, AT5G08695, AT5G31719,
AT5G42690, ALMT12, AT1G04320, BZO2H3, AT5G51730, AT5G60720, GLC, AT4G22450, AT1G16860, ABCG18, AT5G05230, AT4G25930, AT5G60150, AT5G56530, AT5G51010, AT5G18840, AT3G04854, AT5G38400, TSB2, ACO3, QUA3, AT3G24840, AT5G45690, CYP71A15, AT5G28935,
AT4G39610, AT1G78476, AT2G14415, AT3G36659, AT5G28580, CST, AHG1, AT1G13130, AT1G56675, CYP76C5, AT3G29000, eIF6A, RPL21C, AGO7, AT2G11522, AT5G53900, AT4G08093, PDE337, AT1G45545, DRM2, AT4G37530, AT3G05620, AT2G32340, UBC4, AME3,
MYB118, AT3G29305, AT2G37610, AT1G33570, WOX12, AT1G05270, AT1G35940, AT4G27480, SRO2, AT1G02228, AT5G64030, HLS1, AT3G14560, AT4G10450, AT1G54955, AT1G78020, AT2G05680, AT2G16010, PA2, AT4G09810, JAG, AT2G46490, AT1G42350, ALDH3H1, RRF,
AT1G64010, AT1G35920, AT5G37470, AT4G32920, AT2G15318, AT3G12590, AT1G04230, AT5G59490, G18E, HSFA7A, ASF1B, AT2G36030, AT3G45630, AT4G14650, CHX17, AT3G43570, ERF38, AT2G29820, CYCP3;2, ATS2, AT1G25370, LIF2, PAP3, CKX2, AT4G17450,
AT3G32023, EDA6, AT3G45093, AT5G63130, AT1G34100, AT5G16900, AT3G55550, AGP13, AT5G49760, AT5G17795, SGA2, AT2G11820, TL29, AT5G48590, TRM9, MYB42, AT1G44608, AT4G32360, PTL, AAP7, AT5G63710, MUG3, MYB61, AT3G60910, AT5G50450,
AT3G29210, ABCG3, LFR, QWRF4, AT1G48325, SCRM2, AT1G61280, AT2G05360, AT3G09680, AT5G35495, SNF7.1, TADA, AT1G61930, MYB87, AT3G05155, TET3, AT5G11460, SKIP, AT3G55170, AT2G11166, CYP78A10, SHM2, PMT6, AT5G07760, XK-2,
AT1G52600, AT3G61389, AT1G16670, RAV1, RAP2.1, AT2G10440, PLT1, LSH9, AT3G44810, RUS2, AT1G21440, AT1G36960, AT3G06460, EMB1241, KUP6, AT4G22470, AT2G36295, AT5G37880, AT4G32750, AT3G15530, AT5G42645, AT4G32390, AT3G27415, AT3G42047, AT5G22990,
EXO70A1, AT2G36402, EXGT-A3, AT4G38810, DDI1, AT5G34868, TES, AT1G05170, AT3G06070, SWP, AT3G10630, SLAH1, AT4G06627, AT1G74320, MYB53, BRU6, IQD28, AT2G46940, AT1G75717, AT5G29635, AT4G08450, AT1G15670, SADHU3-2, TOC33, AT5G07490,
AT5G35950, tny, AT1G76910, AT2G02570, AT2G19350, AT4G20290, AT2G04690, AT4G30640, AT3G51390, AT2G29670, CYP705A12, HB-8, AT5G26330, AT4G02120, TPS13, AT5G09880, AT3G13227, AT1G79420, AT2G11345, AGL88, AT1G44030, AT1G28020, AT1G29530, ZIP7, AT5G45670,
AT3G47280, AT5G66720, AMSH3, AT4G18590, AT1G22100, CYP705A19, PME3, AT1G06020, AT2G30190, AT5G09345, AT1G58120, AT5G19095, AT4G18335, AT2G13116, AT1G72580, LGO, Cand7, NF-YB2, NUDT8, AT5G53790, AT1G78480, AT1G44050, AT3G44805, AT1G66010, AT2G12400,
SRT1, ROC2, AT3G51700, AT5G16640, AT1G73550, XTH28, AT3G47170, AT1G54985, AT3G30600, AT5G15995, AT2G32150, BIM1, AT2G36885, AT5G65130, AT5G15008, AT4G05550, MRB1, IGMT1, AT5G38010, IAA1, AT5G56310, AT1G73110, AT3G01860, AT5G10950, CDC5
